hypoxanthine metabolic process
Saccharomyces cerevisiae S288C, Gene Ontology annotations

The chemical reactions and pathways involving hypoxanthine, 6-hydroxy purine, an intermediate in the degradation of adenylate. Its ribonucleoside is known as inosine and its ribonucleotide as inosinate.

Identifier: GO:0046100
Synonyms: hypoxanthine metabolism
Parent terms: is a purine nucleobase metabolic process
Child terms with annotated genes: hypoxanthine biosynthetic process (1)
Aspect: biological process
Evidence codes: IBA biological aspect of ancestor; IGI genetic interaction

Genes annotated directly (2):
- HPT1 (hypoxanthine phosphoribosyltransferase): involved in, IBA
- XPT1 (xanthine phosphoribosyltransferase): involved in, IGI with HPT1 PMID:10217799; IGI with ADE2 PMID:10217799; IBA

Further genes annotated to more specific terms (1):
AAH1
